NMDA glutamate receptor activity (GO:0004972)
Mus musculus, miEAA, GO Annotations indirect mature

microRNAs (20):
- mmu-miR-136-5p
- mmu-miR-15a-5p
- mmu-miR-181a-5p
- mmu-miR-19b-3p
- mmu-miR-204-5p
- mmu-miR-216a-5p
- mmu-miR-216b-5p
- mmu-miR-223-3p
- mmu-miR-24-3p
- mmu-miR-26a-5p
- mmu-miR-301b-3p
- mmu-miR-329-3p
- mmu-miR-339-5p
- mmu-miR-34b-5p
- mmu-miR-362-3p
- mmu-miR-451a
- mmu-miR-466i-3p
- mmu-miR-541-5p
- mmu-miR-760-5p
- mmu-miR-9-5p
